# NONHSAG003753

Organism: Homo sapiens
Source: miEAA, NPInter mature

microRNAs (5):
hsa-miR-4676-3p, hsa-miR-452-3p, hsa-miR-136-3p, hsa-miR-892c-3p, hsa-miR-216a-3p
